Dimethylglycine Dehydrogenase Deficiency
Homo sapiens, SMPDB, Enrichment Map gene sets

Identifier: SMP0000242

Genes (24):
AGXT, ALAS1, ALDH2, AMT, CTH, DLD, DMGDH, GAMT, GARS1, GATM, GCAT, GLDC, GLYCTK, GNMT, MAOA, PHGDH, PSAT1, PSPH, SARDH, SARS1, SDS, SHMT1, SHMT2, SRR
